Abnormality of the genital system
Homo sapiens, Enrichr library DisGeNET

Set type: genes associated with a disease
Resource: https://www.disgenet.org

Genes (23):
RPS17, RPL15, ETFA, TSR2, RPL27, ALG12, RPL11, RPL35, RPL26, RPS19, RPS26, RPS27, RPS24, RPS29, RPL5, ETFDH, GATA1, RPS28, RPL18, RPL35A, RPS10, ETFB, RPS7
